response to reactive oxygen species
Drosophila melanogaster, Gene Ontology annotations

Any process that results in a change in state or activity of a cell or an organism (in terms of movement, secretion, enzyme production, gene expression, etc.) as a result of a reactive oxygen species stimulus. Reactive oxygen species include singlet oxygen, superoxide, and oxygen free radicals.

Identifier: GO:0000302
Synonyms: response to active oxygen species; response to AOS; response to reactive oxidative species; response to reactive oxygen intermediate; response to ROI; response to ROS
Parent terms: is a response to oxidative stress; is a response to oxygen-containing compound
Child terms with annotated genes: response to oxygen radical (7); cellular response to reactive oxygen species (15); response to hydrogen peroxide (12)
Aspect: biological process
Evidence codes: IBA biological aspect of ancestor; IDA direct assay; IEA electronic annotation; IMP mutant phenotype

Genes annotated directly (4):
- Gyc88E (Guanylyl cyclase at 88E): involved in, IDA PMID:15485853
- Gyc89Da (Guanylyl cyclase at 89Da): involved in, IDA PMID:15485853; IEA
- Gyc89Db (Guanylyl cyclase at 89Db): involved in, IDA PMID:15485853; IEA
- mth (methuselah): involved in, IMP PMID:9794765

Genes annotated directly: involved in, IBA (4):
Karl, NLaz, CG31659, GLaz

Further genes annotated to more specific terms (23):
- spz (spatzle)
- Sirup (Starvation-upregulated protein)
- Sod2 (Superoxide dismutase 2 (Mn))
- PCNA2 (Proliferating cell nuclear antigen 2)
- bsk (basket)
- PCNA (Proliferating cell nuclear antigen)
- CG5056 (uncharacterized protein)
- Cat (Catalase)
- p38a (p38a MAP kinase)
- Sod1 (Superoxide dismutase 1)
- Prx1 (Peroxiredoxin 1)
- Ddc (Dopa decarboxylase)
- rl (rolled)
- Ccs (Copper chaperone for superoxide dismutase)
- Rsod (Related to Sod)
- CG30487 (uncharacterized protein)
- fh (frataxin)
- Prx2 (Peroxiredoxin 2)
- Sod3 (Superoxide dismutase 3)
- ple (pale)
- dj-1beta (dj-1beta)
- CatB (Catalase B)
- p38b (p38b MAP kinase)
